GMEB2 (glucocorticoid modulatory element binding protein 2)
Homo sapiens, ChEA3 tissue library, lymphatic

Content: genes co-expressed with the factor in samples of this tissue

Co-expressed genes (300):
DCAF15, CSNK1G2, DYRK1B, BAP1, XAB2, RNF31, BRD9, ZNF513, IFFO1, INO80E, KLHL17, POLRMT, KRABD3, EML3, LEMD2, LMTK3, PPIL2, RNF220, ZNF707, RASAL3, LMF2, TRIM11, PPP6R1, LDB1, CCDC61,
ARHGEF1, PLCG1, NISCH, MEN1, RASGRP2, LZTR1, IL11RA, IRF3, MAP3K10, MAN1B1, FCHSD1, CCAR2, CMTR1, TLE5, LRSAM1, ZNF76, KRI1, DDX51, ANKZF1, TUBGCP6, GIGYF1, ZNF653, ZNF517, PPP6R2, MMS19,
LRCH4, PARP12, PITPNM1, FZR1, ACTR5, CC2D1B, PHRF1, ULK3, EVL, PELP1, CAPN10, CHD3, SCNN1D, SLC29A2, TAFAZZIN, ABHD17A, CNNM3, ATG16L1, TGFB1, DNM2, MAPK8IP3, RNPEPL1, USP20, DAZAP1, ZNF783,
TSNARE1, TSC22D4, SMYD5, FHIP2B, RANBP3, RUSF1, HHAT, TRIM28, PTOV1, ZNF276, KMT2B, RGS14, SRRT, CCDC78, ATP13A1, TYSND1, ARRDC2, PLA2G4B, CNTROB, CCDC154, CTBP1, SH3GL1P3, PARP6, MLLT6, MIGA2,
IFT27, HDAC10, USP19, ANO9, CC2D1A, SNRNP70, OSBPL7, BRD1, NELFB, C2CD2L, TUT1, UBE2J2, GRIPAP1, ACAP1, CLASRP, FMNL1, TAB1, CCDC136, ZNF777, CEP164, ATRIP, UPF1, DGKZ, MAP4K2, TBKBP1,
NLRP1, ILF3, TBC1D10B, KDM5C, MSL3, CDC16, ZNF692, RANGAP1, MED15, ASXL1, SBF1, ATAD3B, CPSF1, SUN2, JMJD7-PLA2G4B, MINK1, ANXA11, POLM, TRAV8-2, DPH7, FKBP8, PCNX3, ABCA7, AC004985.12, FBRSL1,
PPAN, ILKAP, DGKQ, IKBKB, STIMATE-MUSTN1, CPSF4, AKAP17A, CNOT3, PAN2, WDR6, TJAP1, PPP1R12C, AKAP8L, SCAP, CPSF7, SGSM3, FOXD2, ARHGAP45, CCDC9, SAP25, ZFYVE28, DNAJC4, INTS11, MTA2, SCRIB,
PARD6A, PPP1R3F, MBD1, KLHDC4, STK36, IPO13, DLST, SH3BP5L, MUTYH, USP11, ZBTB17, DEF6, CAPRIN2, RAVER1, SUGP1, MFSD12, SNAPC4, APBA3, CACTIN, PIANP, NFKB2, LLGL2, SEPTIN9, HAGHL, TRADD,
PPM1M, TBC1D10C, MAP7D1, CDK11A, PNMA3, DHX38, STMN3, AKAP8, TATDN2, RP11-274B21.4, GTPBP6, MAPKAPK2, FLYWCH1, FBRS, BTBD2, PSD, ANKRD13D, TRPC4AP, TRAV3, UBTF, DDX23, EVI5L, PTPN23, TRMT2B, MIB2,
PARP10, TMEM259, RASA3, STX4, CCDC88B, GGT7, SNRNP200, HCG4, PBXIP1, ATG2A, ADCK2, MXD4, GOLGA2P5, STX16-NPEPL1, MAU2, POFUT2, TOP3B, ZFYVE27, STK11IP, TEKTIP1, CIZ1, SFI1, SLC2A4RG, LETMD1, MED24,
CDAN1, RXRB, ENGASE, SGSM2, ABHD16B, TMEM86B, SYMPK, SIPA1, DUS3L, CHTF18, CDK5RAP1, TRBV2, INO80B, TAF1C, FBF1, NTN5, INPP5E, RHOT2, BRF1, KHNYN, CARMIL2, CELF1, KCTD5, UBA7, AZIN2,
RBM10, LRRC45, DDX54, INTS1, TRBV23-1, CLK2, U2AF2, MAP3K14, E4F1, STK11, SBNO2, REXO1, RALGDS, NPEPL1, RTP5, EEIG1, TRBV10-2, RTEL1-TNFRSF6B, LSM14B, NDOR1, CIC, C11orf68, SLC35H1, ANAPC2, RNF166
